Organism: Homo sapiens
Source: Orphanet rare diseases and associated genes

Associated genes (1):
- STAMBP (STAM binding protein): disease-causing germline mutation(s), PMID:23542699

Disease: Microcephaly-capillary malformation syndrome
Microcephaly-capillary malformation syndrome is a rare, genetic vascular anomaly characterized by severe congenital microcephaly, poor somatic growth, diffuse multiple capillary malformations on the skin, intractable epilepsy, profound global developmental delay, spastic quadriparesis and hypoplastic distal phalanges.
Identifier: ORPHA:294016
Parent terms: is a Syndrome with microcephaly as a major feature; is a Syndromic port-wine capillary malformation; is a Rare capillary malformation
